Organism: Homo sapiens
Source: Gene Ontology annotations
Aspect: biological process
Evidence codes: IBA biological aspect of ancestor; IEA electronic annotation; ISS sequence or structural similarity

Genes annotated directly (5):
- CER1 (cerberus 1, DAN family BMP antagonist): involved in, IBA
- DACT2 (dishevelled binding antagonist of beta catenin 2): involved in, ISS; IBA; IEA
- DAND5 (DAN domain BMP antagonist family member 5): involved in, ISS; ISS (part of determination of left/right symmetry); IBA; IEA
- NCLN (nicalin): involved in, ISS (part of determination of left/right asymmetry in lateral mesoderm)
- NOMO3 (NODAL modulator 3): involved in, ISS (part of determination of left/right asymmetry in lateral mesoderm)

GO term: negative regulation of nodal signaling pathway
Any process that stops, prevents or reduces the frequency, rate or extent of nodal signaling pathway.
Identifier: GO:1900108
Synonyms: down regulation of nodal signaling; down regulation of nodal signaling pathway; down-regulation of nodal signaling; down-regulation of nodal signaling pathway; downregulation of nodal signaling; downregulation of nodal signaling pathway
Parent terms: is a negative regulation of activin receptor signaling pathway; is a regulation of nodal signaling pathway
Regulates: negatively regulates nodal signaling pathway
